Organism: Homo sapiens
Source: Harmonizome dataset PFOCR Pathway Figure Associations 2023
Set type: pathway

Genes (16):
PTEN, EZH2, TGFB3, TGFB1, TFPI, SIPA1, BRD4, PI16, TXNIP, SAP30, TGFBR3, NME1, CSF1, NDN, TGFBR1, RRP1B

Set: PMC2410042__F2
Diasporin Pathway: a tumor progression-related transcriptional network that predicts breast cancer survival (Pathway Figure Optical Character Recognition, )
Study: PMC2410042
Link: https://pfocr.wikipathways.org/figures/PMC2410042__F2.html
